# GO0001661 conditioned taste aversion

Organism: Rattus norvegicus
Source: miEAA, miRWalk GO mature

microRNAs (1):
rno-miR-34a-5p
